Compound: PD231517
Species: Homo sapiens
Database: Probes & Drugs

Targets (7):
- DNAB: biochemical pActivity 5.7
- KMT2A (lysine methyltransferase 2A): biochemical pActivity 4.6
- MEN1 (menin 1): biochemical pActivity 4.6
- MEX-5: biochemical pActivity 5.68
- POS-1: biochemical pActivity 4.79
- RAD51 (RAD51 recombinase): biochemical pActivity 6.66
- RORC (RAR related orphan receptor C): biochemical pActivity 4.45
